Organism: Canis lupus familiaris
Source: Gene Ontology annotations
Aspect: molecular function
Evidence codes: IEA electronic annotation

Genes annotated directly: enables, IEA (9):
- CARD14
- CARD10
- CARD9
- CARD8
- BCL10 (BCL10 immune signaling adaptor)
- CARD11
- NOD2
- MAVS (mitochondrial antiviral signaling protein)
- NOD1

GO term: CARD domain binding
Binding to a CARD (N-terminal caspase recruitment) domain, a protein-protein interaction domain that belongs to the death domain-fold superfamily. These protein molecule families are similar in structure with each consisting of six or seven anti-parallel alpha-helices that form highly specific homophilic interactions between signaling partners. CARD exists in the N-terminal prodomains of several caspases and in apoptosis-regulatory proteins and mediates the assembly of CARD-containing proteins that participate in activation or suppression of CARD carrying members of the caspase family.
Identifier: GO:0050700
Parent terms: is a protein domain specific binding
